Phenotype: mating efficiency: normal
Species: Saccharomyces cerevisiae S288C
Database: Saccharomyces Genome Database phenotype annotations
Description: The proportion of cells within a population that are able to mate.

Genes whose perturbation gives this phenotype (5):
- HTB1 (histone H2B): unspecified, classical genetics PMID:7026046
- HTB2 (histone H2B): unspecified, classical genetics PMID:7026046
- HUB1 (ubiquitin-like protein HUB1): unspecified, classical genetics, mutant is not functionally impaired in the mating assay PMID:11923536
- STE7 (mitogen-activated protein kinase kinase STE7): unspecified, classical genetics PMID:12506122
- YNK1 (nucleoside diphosphate kinase): null, classical genetics PMID:8392963
